Human rhinovirus A7 1D
Homo sapiens, Enrichr library Virus-Host PPI P-HIPSTer 2020

Set type: human proteins that interact, or are predicted to interact, with a virus or viral protein
Resource: http://phipster.org/

Genes (28):
HSPA5, BAG3, PFAS, FN1, APP, GRB2, CSNK2A1, NPM1, SRC, SUMO2, ICAM1, YWHAB, YWHAZ, CD8A, STAT1, YWHAE, YWHAG, FASLG, SRPK2, CDK2, VCAM1, STAT3, EP300, LILRB1, YWHAH,
SFN, YWHAQ, ATM
